pterygium
Homo sapiens, Harmonizome dataset GeneRIF Biological Term Annotations

A fleshy mass of thickened conjunctiva that grows over part of the cornea usually from the inner side of the eyeball and causes a disturbance of vision. (BRENDA Tissue and Enzyme Source Ontology, BTO_0005180)

Set type: biological term
Association: gene-biological term associations from literature-supported statements describing functions of genes
Measurement: association by literature curation

Genes (61):
ACE ANG BCL2 BIRC5 CDKN1B CHRNG CREB1 CYP1A1 ELN ENG EPOR ERCC2 F3 FLT4 FN1 GBE1 GSTM1 HES3 HIF1A HSP90AA1 HSPA4 HSPB1 ICAM1 IPO13 IRF6
KDR LACRT MIR145 MIR200A MIR200B MIR200C MIR221 MKI67 MMP3 MUC5AC MYCBP NES NTRK1 PCNA PLAUR PRDX2 PROX1 PTGS2 RIPK4 S100A8 S100A9 SKP2 SPARC TFF1 TFF2
TFF3 TGFB1 TNFRSF8 TP53 TPSAB1 VEGFA VEGFC VHL XPA XRCC1 XRCC6
